Organism: Homo sapiens
Source: Enrichr library lncHUB lncRNA Co-Expression
Set type: genes whose expression correlates most with the named gene across public RNA-seq samples
Resource: https://amp.pharm.mssm.edu/lnchub/

Genes (100):
- FBXO25 (F-box protein 25)
- GOLM1 (golgi membrane protein 1)
- RPS4Y2 (ribosomal protein S4 Y-linked 2)
- ZNF613 (zinc finger protein 613)
- TRPM8 (transient receptor potential cation channel subfamily M member 8)
- LMAN1L (lectin, mannose binding 1 like)
- STYK1 (STY kinase 1)
- PDE9A (phosphodiesterase 9A)
- TRPM4 (transient receptor potential cation channel subfamily M member 4)
- TMEFF2 (transmembrane protein with EGF like and two follistatin like domains 2)
- SORD (sorbitol dehydrogenase)
- CAMKK2 (calcium/calmodulin dependent protein kinase kinase 2)
- ZNF761 (zinc finger protein 761)
- GLB1L3 (galactosidase beta 1 like 3)
- VTI1B (vesicle transport through interaction with t-SNAREs 1B)
- ERGIC1 (endoplasmic reticulum-golgi intermediate compartment 1)
- GLB1L2 (galactosidase beta 1 like 2)
- KLK3 (kallikrein related peptidase 3)
- PGM3 (phosphoglucomutase 3)
- TRIM68 (tripartite motif containing 68)
- HERPUD1 (homocysteine inducible ER protein with ubiquitin like domain 1)
- CHRNA2 (cholinergic receptor nicotinic alpha 2 subunit)
- NDRG3 (NDRG family member 3)
- ALDH1A3 (aldehyde dehydrogenase 1 family member A3)
- NANS (N-acetylneuraminate synthase)
- PRAC1 (PRAC1 small nuclear protein)
- NKX3-1 (NK3 homeobox 1)
- PABPC1L2A (poly(A) binding protein cytoplasmic 1 like 2A)
- ZNF350 (zinc finger protein 350)
- FAM3B (FAM3 metabolism regulating signaling molecule B)
- MSMB (microseminoprotein beta)
- ANO7 (anoctamin 7)
- MESP1 (mesoderm posterior bHLH transcription factor 1)
- FOLH1 (folate hydrolase 1)
- SLC44A4 (solute carrier family 44 member 4)
- FAAH (fatty acid amide hydrolase)
- CHRM1 (cholinergic receptor muscarinic 1)
- PAK1IP1 (PAK1 interacting protein 1)
- KLK4 (kallikrein related peptidase 4)
- NAAA (N-acylethanolamine acid amidase)
- SPDEF (SAM pointed domain containing ETS transcription factor)
- HOXB13 (homeobox B13)
- ARFGAP3 (ARF GTPase activating protein 3)
- TESK2 (testis associated actin remodelling kinase 2)
- SYT7 (synaptotagmin 7)
- TMPRSS2 (transmembrane serine protease 2)
- TXNDC16 (thioredoxin domain containing 16)
- MTREX (Mtr4 exosome RNA helicase)
- RWDD2A (RWD domain containing 2A)
- STEAP1 (STEAP family member 1)
- NCAPD3 (non-SMC condensin II complex subunit D3)
- POTEH (POTE ankyrin domain family member H)
- RNF41 (ring finger protein 41)
- ADRB1 (adrenoceptor beta 1)
- SEC11C (SEC11 homolog C, signal peptidase complex subunit)
- PNPLA7 (patatin like domain 7, lysophospholipase)
- ZNF615 (zinc finger protein 615)
- PMEPA1 (prostate transmembrane protein, androgen induced 1)
- CANT1 (calcium activated nucleotidase 1)
- ARHGAP6 (Rho GTPase activating protein 6)
- CUX2 (cut like homeobox 2)
- PIGH (phosphatidylinositol glycan anchor biosynthesis class H)
- STEAP2 (STEAP2 metalloreductase)
- PLPP6 (phospholipid phosphatase 6)
- ACP3 (acid phosphatase 3)
- GCNT2 (glucosaminyl (N-acetyl) transferase 2 (I blood group))
- SLC2A12 (solute carrier family 2 member 12)
- TBPL1 (TATA-box binding protein like 1)
- PICK1 (protein interacting with PRKCA 1)
- SGSM3 (small G protein signaling modulator 3)
- RAB3B (RAB3B, member RAS oncogene family)
- ADPRM (ADP-ribose/CDP-alcohol diphosphatase, manganese dependent)
- RFPL2 (ret finger protein like 2)
- ZNF813 (zinc finger protein 813)
- RABEP2 (rabaptin, RAB GTPase binding effector protein 2)
- CPLX3 (complexin 3)
- TSPAN1 (tetraspanin 1)
- TRPV6 (transient receptor potential cation channel subfamily V member 6)
- SLC30A4 (solute carrier family 30 member 4)
- CAB39L (calcium binding protein 39 like)
- RDH11 (retinol dehydrogenase 11)
- PRAC2 (PRAC2 small nuclear protein)
- NEFH (neurofilament heavy chain)
- PABPC1L2B (poly(A) binding protein cytoplasmic 1 like 2B)
- C1QTNF9B (C1q and TNF related 9B)
- SLC45A3 (solute carrier family 45 member 3)
- ABCC4 (ATP binding cassette subfamily C member 4 (PEL blood group))
- PPP3CA (protein phosphatase 3 catalytic subunit alpha)
- PLPP1 (phospholipid phosphatase 1)
- CPNE4 (copine 4)
- DHRS7 (dehydrogenase/reductase 7)
- NWD1 (NACHT and WD repeat domain containing 1)
- CREB3L4 (cAMP responsive element binding protein 3 like 4)
- ARG2 (arginase 2)
- OR51E2 (olfactory receptor family 51 subfamily E member 2)
- TMEM121B (transmembrane protein 121B)
- YIPF1 (Yip1 domain family member 1)
- RCAN3 (regulator of calcineurin 3)
- LRRC26 (leucine rich repeat containing 26)
- H2AJ (H2A.J histone)

Gene set: LINC01926
